# intracellular pH reduction

Organism: Rattus norvegicus
Source: Gene Ontology annotations
Aspect: biological process
Evidence codes: IDA direct assay; IEA electronic annotation; IMP mutant phenotype; ISO sequence orthology

Any process that reduces the internal pH of a cell, corresponding to an increase in hydrogen ion concentration.

Genes annotated directly (10):
- Avp (arginine vasopressin): involved in, IMP PMID:17762181
- Avpr1a (arginine vasopressin receptor 1A): involved in, IMP PMID:17762181; IEA
- Avpr1b (arginine vasopressin receptor 1B): involved in, IMP PMID:17762181; IEA
- Ca2 (carbonic anhydrase 2): acts upstream of or within, ISO
- Ca7 (carbonic anhydrase 7): acts upstream of or within, ISO
- Gphra (golgi pH regulator A): involved in, ISO
- Slc12a5 (solute carrier family 12 member 5): involved in, IDA PMID:16420452
- Tmem87a (transmembrane protein 87A): involved in, ISO
- Tpcn2 (two pore segment channel 2): involved in, IEA; ISO
- Ttpa (alpha tocopherol transfer protein): involved in, IDA PMID:22147702

Further genes annotated to more specific terms (36):
- Aqp11 (aquaporin 11)
- Atp6ap2 (ATPase H+ transporting accessory protein 2)
- Atp6v0a1 (ATPase H+ transporting V0 subunit a1)
- Atp6v0a4 (ATPase H+ transporting V0 subunit a4)
- Atp6v0d2 (ATPase H+ transporting V0 subunit D2)
- Atp6v1b1 (ATPase H+ transporting V1 subunit B1)
- Atp6v1b2 (ATPase H+ transporting V1 subunit B2)
- Bacc1 (BPTF associated chromatin complex component 1)
- Clic4 (CLIC family member 4)
- Cln3 (CLN3 lysosomal/endosomal transmembrane protein, battenin)
- Cln5 (CLN5 lysosomal BMP synthase)
- Cln6 (CLN6, transmembrane ER protein)
- Creg1 (cellular repressor of E1A-stimulated genes 1)
- Faslg (Fas ligand)
- Grn (granulin precursor)
- Lamp1 (lysosome associated membrane protein 1)
- Lamp2 (lysosome associated membrane protein 2)
- Ppt1 (palmitoyl-protein thioesterase 1)
- Rab20 (RAB20, member RAS oncogene family)
- Rab38 (RAB38, member RAS oncogene family)
- Rab39a (RAB39A, member RAS oncogene family)
- Rab7a (RAB7A, member RAS oncogene family)
- Rnasek (ribonuclease K)
- Slamf8 (SLAM family member 8)
- Slc11a1 (solute carrier family 11 member 1)
- Slc4a7 (solute carrier family 4 member 7)
- Slc9a7 (solute carrier family 9 member A7)
- Slc9a8 (solute carrier family 9 member A8)
- Snapin (SNAP-associated protein)
- Tcirg1 (T-cell immune regulator 1, ATPase H+ transporting V0 subunit A3)
- Tmem106b (transmembrane protein 106B)
- Tmem9 (transmembrane protein 9)
- Ube3a (ubiquitin protein ligase E3A)
- Vma12 (vacuolar ATPase assembly factor VMA12)
- Vma21 (vacuolar ATPase assembly factor VMA21)
- Vma22 (vacuolar ATPase assembly factor VMA22)

Identifier: GO:0051452
Synonyms: cell pH reduction; cellular acidification; reduction of cellular pH; reduction of pH in cell
Parent terms: is a regulation of intracellular pH
Child terms with annotated genes: vacuolar acidification (23); endosomal lumen acidification (5); Golgi lumen acidification (3); phagosome acidification (6)
